ionic stress resistance: decreased (magnesium dichloride)
Saccharomyces cerevisiae S288C, Saccharomyces Genome Database phenotype annotations

Parent terms: is a ionic stress resistance: decreased

Genes whose perturbation gives this phenotype (1):
- GVP36 (Gvp36p): null, classical genetics PMID:18156177
